PD229092
Homo sapiens, Probes & Drugs

Targets (6):
- CYP1A2 (cytochrome P450 family 1 subfamily A member 2): biochemical pActivity 5.9
- NPC1 (NPC intracellular cholesterol transporter 1): biochemical pActivity 5.4
- CYP2D6 (cytochrome P450 family 2 subfamily D member 6 (gene/pseudogene)): biochemical pActivity 5.7
- CYP2C19 (cytochrome P450 family 2 subfamily C member 19): biochemical pActivity 4.85
- AMPC: biochemical pActivity 5.0
- CYP2C9 (cytochrome P450 family 2 subfamily C member 9): biochemical pActivity 4.7
